Organism: Homo sapiens
Source: Enrichr library Virus-Host PPI P-HIPSTer 2020
Set type: human proteins that interact, or are predicted to interact, with a virus or viral protein
Resource: http://phipster.org/

Genes (205):
MTA2, ARHGAP32, MUM1, L3MBTL4, CRKL, YWHAE, SPTAN1, RNF17, RIMBP3, ELAVL1, BAIAP2L2, TSG101, PIK3R2, RPL27, ILF3, L3MBTL3, HERC2, AHI1, ARHGEF37, TUBB, FYB1, BCAR1, BIN1, FCHSD2, YWHAH,
ABL2, DLG1, SRC, NEDD9, ESR1, TARS1, MPP4, BLK, BAHCC1, PSTPIP1, RPS4X, STAM2, TDRD15, SNRPGP15, FNBP1L, ZMYND11, ARHGEF38, DICER1, MYH9, SH3TC1, PPBP, TP53BP2, RIMBP3B, SPIN4, PWWP2B,
SHANK3, MRPL30, ARHGEF16, HSPA5, ITGA4, PPL, LILRB1, LSM14B, DNMT3B, NUMA1, NCF1C, ATXN2, DSP, ARHGEF4, SHANK1, YWHAG, TEC, MAPK8IP2, ARHGEF7, ARHGEF19, ARHGEF6, SORBS1, NOXA1, STAM, BAG3,
PLEKHO2, GRAPL, PFN4, CTNNB1, SNRPF, NONO, CTTN, ABL1, GEMIN7, PSMD9, RPL8, TDRD5, SNRPG, RIMBP2, FN1, CBX5, TDRD10, HSP90AA1, HNRNPA2B1, CASK, YWHAB, PRKAA1, SFMBT2, CDK2, MCF2L,
HCK, HNRNPM, PLCG1, SORBS2, ATXN2L, GSK3B, PACSIN1, NCK1, FYN, STAC2, TJP1, ITSN1, B2M, ARHGAP9, NAA38, YES1, ASAP1, LCK, NCF1B, NUCLEOLIN, LSM5, EGFR, Q66K37, SFN, RASA1,
VAV1, CRK, VCAM1, PLCG2, SRSF1, PWWP3B, STAT1, TNK2, HERC2P3, KIR3DS1, VAV3, SFMBT1, PFN2, RERE, SH3YL1, SUPT5H, CXCL6, TRIP10, MPP7, ARHGEF26, HSP90AB1, CD2AP, PRMT2, LYN, PFN1,
TP53BP1, PABPC1, GRB2, ABI1, NCKIPSD, NCK2, ITK, IGF2BP3, ASAP2, SCML2, CSNK2A1, EPS8L2, AMPH, EPS8L1, TDRD6, PIK3R1, LSM6, MIA2, SPATA13, STAT3, DST, UBASH3B, YWHAZ, CSK, MSN,
LAMTOR2, OTOR, HERVK_113, SH3GLB1, YWHAQ, BTK, EFS, SNRPD2, EPS8L3, LRP1, SCMH1, STAC3, SH3KBP1, SMN1, MBD5, MACF1, ATM, VAV2, PWWP2A, PLEC, VCP, DOCK3, SH3RF3, ARHGAP27, TRIB3,
KAT5, TNRC18, WDFY1, SH3GL2, DOCK1

Gene set: Human gammaherpesvirus 4 EBNA-2 nuclear protein (gene: BYRF1)
